microRNA set: Mecp2
Species: Mus musculus
Database: miEAA, TransmiR Transcription factors precursor

microRNAs (2):
mmu-mir-101c, mmu-mir-124-1
